Factor: sdc-2 (Sex determination and dosage compensation protein sdc-2)
Organism: Caenorhabditis elegans
Source: GTRD 18.06
Method: at least one ChIP-seq meta-cluster of the factor in the promoter, -1000 to +100 bp from the transcription start site

Bound genes (417):
21ur-10291, 21ur-10581, 21ur-11631, 21ur-12279, 21ur-12380, 21ur-12712, 21ur-13751, 21ur-13955, 21ur-13979, 21ur-14662, 21ur-14983, 21ur-15264, 21ur-5629, 21ur-7304, 21ur-8623, 21ur-9409, AH9.7, ain-1, ajm-1, alg-5, aps-3, atad-3, atp-1, attf-5, atx-2,
B0041.8, B0041.9, B0250.15, B0250.19, B0334.12, B0393.12, B0412.6, B0412.7, bop-1, C01C4.5, C02F12.t1, C04A11.t1, C04E7.t1, C04G6.12, C06A1.9, C06G1.t1, C09G1.2, C09H10.11, C09H10.13, C14A11.9, C16A3.11, C16A3.15, C18A11.13, C18B12.4, C18B12.9,
C26F1.13, C26F1.14, C26F1.3, C27H6.5, C28G1.2, C28G1.8, C28G1.9, C28G1.t1, C29F7.t1, C29F7.t2, C30E1.9, C33G3.12, C33G3.t2, C34D10.1, C42D8.14, C42D8.t1, C46C2.8, C50H11.17, C51F7.3, C51F7.4, C53C7.t1, C53C7.t2, C53H9.2, C53H9.3, calf-1,
cdc-48.1, ceh-39, cert-1, clsp-1, cnnm-2, col-185, col-38, cox-5A, cox-6B, cpr-9, ctf-4, cyc-2.1, D1007.20, D1007.22, dnj-11, dpm-3, dpy-23, dpy-27, drr-2, ears-2, ecps-1, eef-1A.1, eef-1G, eef-2, ekl-4,
epn-1, F02D10.11, F02D10.12, F02D10.14, F02D10.t2, F11A1.t2, F15G9.8, F15G9.t1, F15G9.t2, F17C11.15, F17H10.8, F17H10.t1, F19H6.t1, F26F4.14, F28D1.13, F28H6.7, F28H6.9, F28H6.t1, F32E10.10, F36A2.9, F36H1.17, F38A5.2, F38E9.8, F38G1.t2, F42D1.t1,
F44E5.4, F44E5.5, F46H5.2, F47E1.13, F47E1.t1, F52D10.12, F52D10.7, F52D2.7, F53G12.12, F53G12.16, F54B11.9, F54C9.12, F54C9.14, F54C9.16, F54C9.17, F54E7.10, F54E7.11, F55A11.10, F55A11.11, F55A11.13, F55G7.1, F55G7.6, F55G7.t2, F56C3.7, F56C3.t1,
F56F3.10, F56F3.11, F57F5.7, F57F5.t1, F59D6.1, F59D6.11, farl-11, fau-1, fbxa-190, fbxb-58, fib-1, frg-1, ftt-2, gcy-33, H03A11.10, H03A11.9, H06A10.3, H06A10.t1, H09I01.2, H09I01.4, his-61, his-62, his-67, his-68, hsp-1,
hsp-60, hsr-9, idhg-1, ifet-1, iff-2, ify-1, ile-2, ins-39, ints-4, K01G5.10, K02A4.4, K02A4.9, K02A4.t2, K04D7.17, K07E3.2, K09A11.t1, K11H12.12, K11H12.13, K11H12.8, K12H4.5, klp-13, knl-3, larp-1, lev-9, lias-1,
lin-35, lin-54, linc-78, lpd-7, lsm-1, M01F1.9, M02F4.12, M02F4.t1, M02F4.t2, M57.3, mcrs-1, meg-4, mir-354, mir-51, mir-52, mir-5549, mlcd-1, mog-4, mom-1, mrpl-49, mut-15, ndab-2, ndk-1, nduc-2, nfx-1,
nhl-2, nhr-255, nol-58, npp-8, nrde-2, nspc-17, nuo-1, pab-1, pck-2, pfk-1.1, phb-1, picd-1, plrg-1, polh-1, pqbp-1.2, ptrn-1, puf-9, R01H5.2, R01H5.t1, R04A9.t1, R04D3.t2, R04D3.t3, R04E5.9, R11.t1, R11.t2,
R11.t3, R11E3.16, R13A5.16, R151.11, R151.12, R160.11, rab-11.1, rack-1, rbg-3, rfc-4, rpl-10a, rpl-11.2, rpl-12, rpl-13, rpl-14, rpl-15, rpl-17, rpl-18A, rpl-19, rpl-22, rpl-23, rpl-24, rpl-27A, rpl-28, rpl-29,
rpl-3, rpl-30, rpl-31, rpl-32, rpl-35, rpl-35A, rpl-36, rpl-36A, rpl-37.1, rpl-37A, rpl-38, rpl-39, rpl-4, rpl-41.2, rpl-5, rpl-6, rpl-7, rpl-7A, rpl-8, rpl-9, rplp-0, rpr-1, rps-10, rps-11, rps-12,
rps-13, rps-14, rps-15, rps-15A, rps-17, rps-18, rps-19, rps-20, rps-21, rps-23, rps-24, rps-27, rps-28, rps-29, rps-3, rps-3A, rps-4, rps-5, rps-9, rpsa-1, rrn-4.7, sac-2, sdc-2, sec-15, sec-61.A,
sec-61.B, serp-1.1, set-16, set-21, ska-3, sls-1.11, sna-3, snt-2, sor-3, spc-1, spe-48, spgt-1, sqd-1, sre-23, sre-47, srv-21, swp-1, sym-3, T02E1.9, T03F7.14, T03F7.8, T03G6.t1, T04C10.7, T04C10.8, T04G9.6,
T06C12.16, T07F12.2, T07H6.t2, T10B5.3, T25C12.6, T26C11.10, T26C11.t1, T27A8.8, T28B4.14, T28B4.t1, tag-340, tasp-1, thoc-7, trap-2, trap-3, twf-2, twk-5, ubq-2, uncp-18, vig-1, vps-51, W02H3.t1, W03C9.9, W03G11.t1, W05H9.4,
W06B11.7, W08E12.7, wip-1, xol-1, Y17G9B.5, Y22D7AL.10, Y24D9A.10, Y24D9A.9, Y37A1B.332, Y37A1B.333, Y37A1B.335, Y37A1B.336, Y37A1B.337, Y37E3.21, Y37E3.22, Y37E3.27, Y38F2AR.16, Y39E4B.6, Y41D4B.4, Y43B11AR.7, Y43F8C.22, Y48G8AL.17, Y48G8AL.18, Y51B9A.13, Y59E1B.5,
Y59E1B.t2, Y64H9A.1, Y71F9AL.19, Y71F9AL.9, Y71H2AM.20, Y95D11A.4, zip-4, ZK265.10, ZK484.10, ZK484.9, ZK563.8, ZK563.t1, ZK678.11, ZK678.t1, ZK792.10, ZK994.7, ZK994.t2
